# GPI-anchor transamidase complex

Organism: Arabidopsis thaliana
Source: Gene Ontology annotations
Aspect: cellular component
Evidence codes: IBA biological aspect of ancestor; IEA electronic annotation

An enzyme complex which in humans and yeast consists of at least five proteins; for example, the complex contains GAA1, GPI8, PIG-S, PIG-U, and PIG-T in human, and Gaa1p, Gab1p, Gpi8p, Gpi16p, and Gpi17p in yeast. Catalyzes the posttranslational attachment of the carboxy-terminus of a precursor protein to a GPI-anchor.

Genes annotated directly (2):
- AT5G19130 (GPI transamidase component family protein / Gaa1-like family protein): part of, IEA; IBA
- AT1G63110 (GPI transamidase subunit PIG-U): part of, IEA; IBA

Genes annotated directly: part of, IEA (4):
- AT1G08750 (Peptidase C13 family)
- AT1G12730 (GPI transamidase subunit PIG-U)
- AT3G07140 (GPI transamidase component Gpi16 subunit family protein)
- AT3G07180 (GPI transamidase component PIG-S-like protein)

Identifier: GO:0042765
Synonyms: GPIT complex
Parent terms: is a caspase complex; is a membrane protein complex; is a endoplasmic reticulum protein-containing complex; is a transferase complex; part of endoplasmic reticulum membrane
